Organism: Homo sapiens
Source: Human Phenotype Ontology gene annotations

Genes with this phenotype in their diseases (45):
- CACNA1B (calcium voltage-gated channel subunit alpha1 B): neurodevelopmental disorder with seizures and nonepileptic hyperkinetic movements (OMIM:618497, 1/3)
- CACNA2D1 (calcium voltage-gated channel auxiliary subunit alpha2delta 1): developmental and epileptic encephalopathy 110 (OMIM:620149, 1/2)
- AHDC1 (AT-hook DNA binding motif containing 1): AHDC1-related intellectual disability - obstructive sleep apnea - mild dysmorphism syndrome (OMIM:615829, 1/5)
- ANK3 (ankyrin 3): ANK3-related intellectual disability-sleep disturbance syndrome (ORPHA:356996, frequent); intellectual developmental disorder, autosomal recessive 37 (OMIM:615493)
- GRIN1 (glutamate ionotropic receptor NMDA type subunit 1): neurodevelopmental disorder with or without hyperkinetic movements and seizures, autosomal dominant (OMIM:614254, 1/4)
- SPOUT1 (SPOUT domain containing methyltransferase 1): neurodevelopmental disorder with poor growth, seizures, and brain abnormalities (OMIM:621154, 2/2)
- RNU2-2 (RNA, U2 small nuclear 2): developmental and epileptic encephalopathy 119 (OMIM:621304, 2/2)
- GABBR2 (gamma-aminobutyric acid type B receptor subunit 2): neurodevelopmental disorder with poor language and loss of hand skills (OMIM:617903, 1/1)
- GNB2 (G protein subunit beta 2): neurodevelopmental disorder with hypotonia and dysmorphic facies (OMIM:619503, 1/12)
- ITPR1 (inositol 1,4,5-trisphosphate receptor type 1): spinocerebellar ataxia type 29 (OMIM:117360, 1/1)
- NTNG2 (netrin G2): neurodevelopmental disorder with behavioral abnormalities, absent speech, and hypotonia (OMIM:618718, 7/15)
- TRAPPC9 (trafficking protein particle complex subunit 9): intellectual developmental disorder, autosomal recessive 13 (OMIM:613192, 1/3)
- PDE2A (phosphodiesterase 2A): intellectual developmental disorder with paroxysmal dyskinesia or seizures (OMIM:619150, 1/2)
- CDKL5 (cyclin dependent kinase like 5): CDKL5-deficiency disorder (ORPHA:505652, frequent)
- MYT1L (myelin transcription factor 1 like): MYT1L-related developmental delay-intellectual disability-obesity syndrome (ORPHA:647799, occasional)
- DHX30 (DExH-box helicase 30): neurodevelopmental disorder with severe motor impairment and absent language (OMIM:617804, 2/12)
- ZEB2 (zinc finger E-box binding homeobox 2): Mowat-Wilson syndrome due to monosomy 2q22 (ORPHA:261537, occasional); Mowat-Wilson syndrome due to a ZEB2 point mutation (ORPHA:261552, occasional)
- CRELD1 (CRELD disulfide isomerase 1): Jeffries-Lakhani neurodevelopmental syndrome (OMIM:620771, 1/18)
- VPS13A (vacuolar protein sorting 13 homolog A): VPS13A-related neurodegenerative disease (OMIM:200150, 1/1); Choreoacanthocytosis (ORPHA:2388, occasional)
- NEXMIF (neurite extension and migration factor): X-linked intellectual disability, Cantagrel type (OMIM:300912, 1/7)
- WDR83OS (WD repeat domain 83 opposite strand): neurodevelopmental disorder with variable familial hypercholanemia (OMIM:621016, 1/9)
- MBD5 (methyl-CpG binding domain protein 5): intellectual developmental disorder, autosomal dominant 1 (OMIM:156200, 1/2)
- FOXG1 (forkhead box G1): FOXG1 disorder (OMIM:613454, 8/12)
- EEF1A2 (eukaryotic translation elongation factor 1 alpha 2): autosomal dominant intellectual developmental disorder 38 (OMIM:616393, 1/2)
- CAMK2B (calcium/calmodulin dependent protein kinase II beta): intellectual developmental disorder, autosomal dominant 54 (OMIM:617799, 1/10)
- SHANK3 (SH3 and multiple ankyrin repeat domains 3): Phelan-McDermid syndrome (OMIM:606232, frequent)
- ADNP (activity dependent neuroprotector homeobox): ADNP-related multiple congenital anomalies - intellectual disability - autism spectrum disorder (OMIM:615873, 1/10)
- MECP2 (methyl-CpG binding protein 2): Rett syndrome (ORPHA:778, frequent); X-linked intellectual disability-psychosis-macroorchidism syndrome (OMIM:300055, 1/2); intellectual developmental disorder, X-linked, syndromic, Lubs type (OMIM:300260, 7/10); 1 more
- PUS7 (pseudouridine synthase 7): intellectual developmental disorder with abnormal behavior, microcephaly, and short stature (OMIM:618342, 1/3)
- ATG7 (autophagy related 7): spinocerebellar ataxia, autosomal recessive 31 (OMIM:619422, 1/12)
- KIF15 (kinesin family member 15): 21q22.11q22.12 microdeletion syndrome (ORPHA:261323, occasional)
- ZFX (zinc finger protein X-linked): intellectual developmental disorder, X-linked, syndromic 37 (OMIM:301118, 1/18)
- SPTBN1 (spectrin beta, non-erythrocytic 1): developmental delay, impaired speech, and behavioral abnormalities (OMIM:619475, 1/29)
- KDM6B (lysine demethylase 6B): neurodevelopmental disorder with coarse facies and mild distal skeletal abnormalities (OMIM:618505, 2/12)
- HNRNPK (heterogeneous nuclear ribonucleoprotein K): Neurodevelopmental disorder-craniofacial dysmorphism-cardiac defect-skeletal anomalies syndrome due to a point mutation (ORPHA:453504, frequent); Neurodevelopmental disorder-craniofacial dysmorphism-cardiac defect-skeletal anomalies syndrome due to 9q21.3 microdeletion (ORPHA:352665, frequent)
- LGI1 (leucine rich glioma inactivated 1): developmental and epileptic encephalopathy 121 (OMIM:621475, 1/5)
- RHOBTB2 (Rho related BTB domain containing 2): developmental and epileptic encephalopathy, 64 (OMIM:618004, 1/10)
- AFF3 (ALF transcription elongation factor 3): KINSSHIP syndrome (OMIM:619297, 1/18)
- H4C5 (H4 clustered histone 5): Tessadori-Van Haaften neurodevelopmental syndrome 3 (OMIM:619950, 2/17)
- PGAP3 (post-GPI attachment to proteins phospholipase 3): hyperphosphatasia with impaired intellectual development syndrome 4 (OMIM:615716, 3/5)
- ZBTB18 (zinc finger and BTB domain containing 18): intellectual developmental disorder, autosomal dominant 22 (OMIM:612337, 1/1)
- CERT1 (ceramide transporter 1): intellectual disability, autosomal dominant 34 (OMIM:616351, 1/3)
- HTT (huntingtin): Lopes-Maciel-Rodan syndrome (OMIM:617435)
- TM2D3 (TM2 domain containing 3): neurocardiorenal malformation syndrome (OMIM:621379, 2/2)
- PTRHD1 (peptidyl-tRNA hydrolase domain containing 1): neurodevelopmental disorder with early-onset parkinsonism and behavioral abnormalities (OMIM:620747, 1/5)

Phenotype: Bruxism
Bruxism is characterized by the grinding of the teeth including the clenching of the jaw and typically occur during sleep.
Identifier: HP:0003763
Synonyms: Teeth grinding
Parent terms: is a Stereotypic movements of face and head; is a Abnormal movement during sleep
